Junb (jun B proto-oncogene, AP-1 transcription factor subunit) (part 3 of 4)
Mus musculus, UniBind robust binding sites

Method: ChIP-seq peaks with a well-placed motif match, within 1000 bases of a transcription start site; from most of the collection's experiments

Genes with a site, most supported first, continued:
ENSMUSG00000077506 Fdx2 Gm49373 Pde4a Kri1 Tmed1 Ldlr ENSMUSG00000097155 Spc24 ENSMUSG00000111856 Gm48272 Gm38346 ENSMUSG00000099025 Gm25630 Ift46 Ube4a Mir7086 Il10ra Gm24646 Tex12 Layn Gm47828 ENSMUSG00000099213 Gm36940 Stra6
Pkm 2300009A05Rik Smad6 Rab11a Aph1b Tpm1 Gm28731 Rnf111 Gm27186 Gm48677 Gm47795 Elovl5 Filip1 Phip Gm39384 Cyb5r4 Syncrip ENSMUSG00000094179 Gm26082 Ctsh Mir6386 Gm37805 ENSMUSG00000102097 ENSMUSG00000111258 Topbp1
Dnajc13 Hemk1 4930447F24Rik Gm24259 Uqcrc1 Ccdc51 Tma7 Als2cl Gm47950 Ccr4 ENSMUSG00000111398 Rpl14 Gm34425 Gm47095 Ano10 Tcaim 1110059G10Rik Kif15 Ccdc22 Gm36995 Syp Mid1ip1 Usp9x Gpr34 Cdk16
Cul4b Gpr119 Mamld1 Gm8522 Rab39b Gm25421 Pcyt1b ENSMUSG00000109459 Nap1l2 Jpx ENSMUSG00000099189 Tlr13 Gpr174 Diaph2 Nox1 Btk Psmd10 Gm8202 Huwe1 Ctps2 Ap1s2 Gm15232 Hccs Kdm5d ENSMUSG00000079671
Mybl1 Arfgef1 Gm36947 Spata31e2 Bend6 ENSMUSG00000101223 Gm37127 Plekhb2 Neurl3 Gm37506 Eif5b Txndc9 Map4k4 Il1rl2 Poglut2 Gm37242 Hibch Gm28779 Gm36955 Maip1 Tyw5 Clk1 Gm37977 Cyp20a1 Gm11576
Nrp2 Snora41 Gm26457 ENSMUSG00000098850 ENSMUSG00000105060 Gm29114 Ikzf2 ENSMUSG00000094655 Rpl37a Usp37 Zfand2b Tuba4a Chpf Tmem198 Obsl1 Acsl3 Utp14b Ap1s3 Agfg1 Sp110 Gm16094 Sp140 Gm37152 Eif4e2 Gm19582
Ugt1a6b Gpr35 Septin2 Hdlbp Sept2 Fam174a Ppip5k2 Kdsr Serpinb7 Tmem177 Lct Gm28857 Il19 Il10 Mapkapk2 Eif2d Srgap2 Fam72a Gm37676 F730311O21Rik Gm19461 Gm38140 Tmem183a Cyb5r1 Adipor1
ENSMUSG00000096712 Kdm5b Tmem9 Gm4258 ENSMUSG00000102277 Gm37632 ENSMUSG00000104291 Ptprc Nek7 Gm37423 Pla2g4a Tpr Odr4 ENSMUSG00000102095 Swt1 Trmt1l Arpc5 Gm29282 Ier5 Tor3a Gm37115 Gm36975 Rabgap1l Snord78 Gm23212
Gm37634 Klhl20 Prrc2c Gm24940 Gorab Scyl3 Mettl18 Firrm Nme7 Blzf1 ENSMUSG00000103383 1700029M03Rik Creg1 ENSMUSG00000094394 Pogk Uck2 ENSMUSG00000102909 Hsd17b7 3110045C21Rik B4galt3 Slamf1 Ncstn Copa Apcs Gm7871
Mir350 Gm37463 Gm37306 Psen2 ENSMUSG00000055676 Wdr26 Fbxo28 Trp53bp2 ENSMUSG00000073482 Tlr5 Tgfb2 Flvcr1 ENSMUSG00000100872 Lamb3 Gm37942 Gm38322 Mir29b-2 Mir29c ENSMUSG00000099208 Mthfd1l Ulbp1 Lrp11 Tab2 Hivep2 Perp
Hbs1l E030030I06Rik Med23 Arg1 ENSMUSG00000112758 Akap7 Gm47834 Cenpw ENSMUSG00000110744 Dse Gm47485 Fyn Gm31992 Amd1 Cep57l1 Foxo3 Qrsl1 Rtn4ip1 Gm47388 Gm49339 Lilrb4b Gm47644 Cep85l Fam184a Fabp7
Chst3 Gm36750 Prf1 Eif4ebp2 Sar1a ENSMUSG00000112581 Supv3l1 4930507D05Rik Ddx21 Gm47257 Gm49454 A930033H14Rik Cdk1 ENSMUSG00000052426 Rab36 Cabin1 Gstt2 Smarcb1 ENSMUSG00000112662 Agpat3 Gm47992 Med16 ENSMUSG00000095023 Tmem259 Gpx4
Dazap1 Csnk1g2 Oaz1 ENSMUSG00000083808 Ncln Gm4924 Chst11 Washc3 Lta4h Ndufa12 Cradd Gm33377 Gm33543 Eea1 Lum Atp2b1 ENSMUSG00000111923 ENSMUSG00000112544 Rlig1 ENSMUSG00000111968 Osbpl8 Krr1 Tph2 ENSMUSG00000112458 Dyrk2
Irak3 Gm47839 Avil Mettl1 Tspan31 A730063M14Rik Stat6 Ptges3 Timeless Gm23241 Rpl41 Rnf185 8430429K09Rik Inpp5j ENSMUSG00000084211 4921536K21Rik Dusp18 Nf2 Ube2d-ps Ppia H2az2 Ikzf1 ENSMUSG00000085652 Ppp3r1 C1d
Actr2 Gm20456 ENSMUSG00000088010 Pus10 Pex13 ENSMUSG00000086439 Pnpt1 Asb3 Erlec1 Gm12107 Hbq1a Fbxw11 Npm1 Mir146 Adam19 Trim41 Or2y13 ENSMUSG00000092894 Mapk9 Mrnip Mgat4b Rufy1 Rmnd5b Zcchc10 Aff4
Cdc42se2 Slc36a3os Atox1 Gm12250 H3f4 Guk1 Mrpl55 2610507I01Rik Wnt9a Rasd1 Tmem11 Usp22 Grap Sack1g Pmp22 Hs3st3b1 Mir744 Snord118 9130213A22Rik Tnfsfm13 Tnfsf12 Nlgn2 Tmem256 Dvl2 Dlg4
Bcl6b Bacc1 Rnasek Pelp1 Trpv3 Mettl16 Scarf1 Crk Vps53 Nsrp1 Mir423 Gm45027 Git1 Aldoc Pigs Lgals9 ENSMUSG00000085941 C030013C21Rik ENSMUSG00000084996 Slfn5 Slfn8 Gm11437 Bcas3os2 Gm26439 Rad51c
Tex14 Rnf43 ENSMUSG00000084796 Gm15892 Luc7l3 Mycbpap Snx11 ENSMUSG00000087117 Sp6 Mrpl45 Mllt6 B230217C12Rik Med1 Mien1 Gm12352 Cdc6 Ccr7 Krtap4-16 Gast Atp6v0a1 Coasy Mlx Cntnap1 Ccr10 G6pc1
Gm52986 Grn Arhgap27 Gm22000 Map3k3 Snord104 Psmd12 Gna13 Abca8a Gm11674 Slc39a11 Btf3-ps13 Nt5c ENSMUSG00000081376 Gm25364 Mif4gd Slc25a19 Unc13d Prcd Gm11745 Syngr2 Gm20708 Endov A930037H05Rik Actg1
ENSMUSG00000093264 Mir6935 Oxld1 Ccdc137 Myadml2 Myadml2os Hmga1b Csnk1d Cd7 Cybc1 Wdr45b Fn3krp Qtgal Rab10 Gm48001 ENSMUSG00000111916 Ncoa1 Apob Smc6 Gen1 Nbas Iah1 Gm47713 Rnaseh1 Eipr1
Gm48100 Slc26a4 Snx13 Etv1 Gm17056 Scfd1 ENSMUSG00000112412 Akap6 Eapp ENSMUSG00000096349 Pole2 Gm47545 ENSMUSG00000095776 Atl1 Map4k5 Tmx1 ENSMUSG00000113302 Actr10 Arid4a 3110056K07Rik Gm48823 Zbtb1 Zbtb25 Churc1 Fut8
Vti1b ENSMUSG00000097729 Srsf5 ENSMUSG00000112880 ENSMUSG00000064714 Sipa1l1 Gm8358 Gm47681 Riox1 Gm26571 Acot4 ENSMUSG00000113475 Fam161b Coq6 Rnf113a2 Zc2hc1c Gm47863 Noxred1 Sptlc2 Flrt2 Galc Gm47439 Gm48147 Gm10433 Gm48296
Gm10432 Trip11 ENSMUSG00000093579 Ifi27 Gm47650 ENSMUSG00000091762 Gm15208 Ankrd9 ENSMUSG00000114110 Trmt61a Pld4 Tex22 Tedc1 Ighj1 Ighd4-1 Ighv8-1 Ighv1-5 ENSMUSG00000098357 ENSMUSG00000104422 ENSMUSG00000102535 Ighv8-4 Ighv1-53 Ighv8-7 ENSMUSG00000106601 ENSMUSG00000091087
Ighv8-15 Ighv1-77 ENSMUSG00000096150 ENSMUSG00000093765 ENSMUSG00000114030 ENSMUSG00000021908 Idi1 Gm48574 Cdk13 H3c10 H4c12 H3c11 Gm11290 Hfe H1f2 H3c3 H2bc3 H2ac5-ps H1f1 ENSMUSG00000082558 Ripor2 Exoc2 1110046J04Rik ENSMUSG00000088573 ENSMUSG00000114828
Bloc1s5 Gm47400 Pak1ip1 A730081D07Rik Tmem170b Mylip 5033430I15Rik Atxn1 Cap2 ENSMUSG00000114752 Nhlrc1 Fbxw17 Secisbp2 Zfp346 Gm47816 Prelid1 Dok3 Tifab Il9 Golm1 Gm49393 ENSMUSG00000114663 Gm47387 Cdc14b 1810034E14Rik
Slc71a2 Zfp712 ENSMUSG00000114516 Zfp708 Zfp457 Zfp738 Zfp65 ENSMUSG00000113790 Clptm1l Zfp72 Rfesd ENSMUSG00000114366 Gm48566 Edil3 ENSMUSG00000089940 Vcan Zcchc9 Scamp1 ENSMUSG00000114055 Poc5 Hmgcr ENSMUSG00000114348 Zfp366 ENSMUSG00000052293 Cdk7
Gm37830 Trappc13 Trim23 Shld3 Gm24527 Gm48533 1700084D21Rik Gm47776 Atxn7 Slc4a7 Rarb Gm48162 Thrb Appl1 ENSMUSG00000093034 Nisch Bap1 Phf7 ENSMUSG00000115120 Ccser2 4933425B07Rik Gm49319 Gm49150 Tmem260 Klhl33
Trav10n Trav14-3 Traj21 Traj20 Traj19 Cebpe ENSMUSG00000072492 Ap1g2 Emc9 Irf9 Tm9sf1 Gm49747 Cab39l Setdb2 Tnfrsf19 1700109G14Rik Spryd7 Trim13 Prss52 4930471C04Rik Kif13b Ccdc25 Ppp2r2a Egr3 Pdlim2
Cog3 Dgkh ENSMUSG00000093684 Pcdh17 Klf5 ENSMUSG00000115821 Fbxl3 Gm36107 Gm22379 Rimoc1 Gm2093 Card6 ENSMUSG00000114998 Dab2 Fyb1 Rictor Gm10389 Amacr Zfr ENSMUSG00000115017 Gm5468 Myo10 ENSMUSG00000115554 Trio Gm49215
Rpl30 Pabpc1 Zfp706 Atp6v1c1 Pkhd1l1 Taf2 Mtbp Rnf139 Gm49356 Washc5 Nsmce2 Gm7086 Gm49498 Cyrib Ccn4 Ndrg1 Zfat Chrac1 ENSMUSG00000115693 ENSMUSG00000099958 Gm28069 ENSMUSG00000088128 Exosc4 1110038F14Rik Rbfox2
Gm49410 Rac2 Gm36738 Lgals2 Gga1 Triobp Tnrc6b Sgsm3 Xpnpep3 St13 L3mbtl2 Zc3h7b ENSMUSG00000116157 Pnpla3 Mir6392 Nup50 Lncppara Gtse1 Cerk ENSMUSG00000086424 Zbed4 Tubgcp6 Ppp6r2 4833422M21Rik Rapgef3os1
Pfkm Senp1 ENSMUSG00000097150 Arf3 Wnt10b Wnt1 Ddn Prkag1 Mcrs1 1700120C14Rik ENSMUSG00000037438 Pou6f1 Gm27209 Galnt6 Slc4a8 Tamalin A330009N23Rik ENSMUSG00000106412 Krt6b Rarg Pcbp2 Map3k12 Atp5mc2 Calcoco1 Copz1
Nckap1l Zfp263 ENSMUSG00000005983 Ift38 ENSMUSG00000103481 Vasn Nagpa Mettl22 ENSMUSG00000087384 ENSMUSG00000076258 Rsl1d1 2610020C07Rik Mrtfb Parn Nde1 Marf1 Ppm1f 2610318N02Rik Mir130b Mir301b Crkl Gm18335 Dgcr8 Gm49597 Fam131a
Polr2h Fetub Lsg1 Dtx3l Gm10913 Csta3 Casr Cd86 Timmdc1 B4galt4 Cd200r3 Ccdc80 Atg3 Slc35a5 ENSMUSG00000062284 Gm15640 Plcxd2 Nectin3 Dzip3 Alcam ENSMUSG00000116919 Cep97 Zbtb11 Ftdc1 Gabpa
Atp5pf Tiam1 Sod1 Gm49708 Gm49709 Itsn1 Smim11 Cbr3 Chaf1b Psmg1 Brwd1 ENSMUSG00000117289 Gm49907 ENSMUSG00000116941 Serac1 Gtf2h5 Dynlt1b ENSMUSG00000023809 Rsph3a Gm1604a Gm24794 Igf2r ENSMUSG00000089525 Fam120b Chd1
Gm6712 ENSMUSG00000097379 Zfp54 Zfp53 Zfp760 Gm53023 Gm50070 Traf7 Snord60 Rab26os Rps2 Snora78 ENSMUSG00000090101 Pgap6 Rgs11 Nudt3 Rps10 ENSMUSG00000087387 Gm49804 Rps2-ps9 Taf11 Gm49801 Zfp523 ENSMUSG00000002250 Ppil1
Gm50068 BC004004 Mtch1 Gm26885 Ccdc167 ENSMUSG00000117434 Gm50226 Gm50240 Gm49999 Zfp870 Cyp4f13 Zbtb22 B3galt4 H2-K2 H2-K1 Psmb8 H2-Eb1 ENSMUSG00000083522 Pbx2 Gpsm3 Agpat1 Vars1 Ly6g6c D17H6S53E Gm20522
Lst1 2300002M23Rik Ppp1r18 H2-T23 H2-T22 Gm6034 ENSMUSG00000092457 ENSMUSG00000092265 Trim39 Gm20451 Gm20454 Or2h2 H2-M2 Crisp1 Mrpl14 Tmem63b Mrpl2 Klc4 Mrps10 Tfeb Gm49947 Trem4 Trem3 Treml6 Mocs1
Gm20540 Rftn1 Gm37173 Fem1a Ptprs 4930583I09Rik Twsg1 Ndufv2 Washc1 Zbtb14 ENSMUSG00000117069 ENSMUSG00000073374 Gm49905 Mettl4-ps1 E330032C10Rik Heatr5b Eif2ak2 Gm19696 Thada Lrpprc Prepl Camkmt Epcam Fbxo11 Lyzl1
ENSMUSG00000117548 Esco1 Taf4b Zfp35 Slc39a6 Ammecr1l Wdr33 ENSMUSG00000097363 Fam13b Gm22200 Prob1 Spata24 Gm50318 Dnajc18 ENSMUSG00000091842 Pura Cystm1 Slc35a4 Apbb3 Gm50122 Diaph1 Fchsd1 Gnpda1 ENSMUSG00000099111 ENSMUSG00000099157
Spry4 ENSMUSG00000118257 Gm15336 Eif3j2 ENSMUSG00000093208 Fem1c Gm22791 Srfbp1 Gm50283 Gm19519 Dctn4 Ndst1 Camk2a Bvht Adrb2 Gm9949 ENSMUSG00000118163 Pmaip1 Afg3l2 4930546C10Rik Gm45879 Dym Ark2n ENSMUSG00000056682 Pstpip2
Slc14a1 Zfp236 Gm50419 Fbxo15 Gm50404 Rttn Mir6359 Tmx3 Rps6kb2 Kdm2a Syt12 Rbm4 Ccs Ccdc87 Dpp3 Slc29a2 Ovol1 ENSMUSG00000117861 Znrd2 Gm50387 ENSMUSG00000043488 Neat1 ENSMUSG00000098974 ENSMUSG00000098986 Men1
Rasgrp2 Cox8a Gm24453 Gm24452 Gm22744 Gm22680 Stx5a Tex54 Ubxn1 Fth1 Dagla Lrrc10b Ms4a14 Ms4a4a Gm8369 Dtx4 Gm47242 Psat1 Cep78 C130060C02Rik Gm50277 Gm50130 4931403E22Rik Prkg1 ENSMUSG00000098742
Ankrd1 Myof Noc3l Pdlim1 Aldh18a1 Gm27042 Zdhhc16 Exosc1 Gm23113 Marveld1 R3hcc1l Pyroxd2 Got1 4933403J19Rik ENSMUSG00000117796 Poll Dpcd Armh3 4930505N22Rik Elovl3 Neurl1a Cfap43 Gsto1 Zdhhc6 Vti1a
Gm23118 Nudt5 Cdc123 Mir297a-4 Mir669h Mir669i ENSMUSG00000080686 Il2ra Pter Mir511 Arl5b Nsun6 ENSMUSG00000081619 Gad2 Abi1 Acbd5 Mastl Il36a Gm13415 Anapc2 Ssna1 Abca2 ENSMUSG00000083043 Tmem141 Fcna
Bmyc Card9 Snora17 Surf2 Surf1 Ak8 Ddx31 Gtf3c4 Ntng2 6530402F18Rik Pkn3 Zer1 Tbc1d13 Tor1a Qrfp Gm13442 Lcn2 Ttc16 Ptrh1 Fbxw2 Gm35202 Gm44063 Strbp Gm27197 Kynu
ENSMUSG00000098367 Ccdc148 Gm13551 Wdsub1 Ly75 Cers6 Dcaf17 Mettl8 Dync1i2 Dlx2 Chrna1os Atf2 Atp5mc3 Haglr Cwc22 Nup35 Zc3h15 Itgav Btbd18 Harbi1 Atg13 Phf21a Accs ENSMUSG00000075020 Ttc17
Api5 Nutm1 Slc12a6 Gm14137 Dnajc17 Zfyve19 Gm28042 Jmjd7 Mapda Lcmt2 Ppip5k1 Pdia3 Catsper2 B2m Duoxa2 Duox2 Spata5l1 Coxfa4l3 Slc24a5 Ctxn2 ENSMUSG00000085797 ENSMUSG00000089480 Usp50 Sppl2a Astl
ENSMUSG00000093203 Bcl2l11 Chchd5 Gm56350 ENSMUSG00000081888 Nop56 Adissp ENSMUSG00000087405 Spef1 Pank2 Mir103-2 Prnd ENSMUSG00000081243 Dstn Banf2 Gm5535 ENSMUSG00000082313 Dtd1 Cd93 Nxt1 Gzf1 Cstdc2 Pygb Csnk2a1 H13
ENSMUSG00000093306 Pdrg1 Tm9sf4 Tspyl3 Mapre1 ENSMUSG00000084897 Dynlrb1 Map1lc3a Ggt7 ENSMUSG00000085317 Rbm39 Phf20 Sla2 ENSMUSG00000084113 Rbl1 Ywhab Stk4 Wfdc11 Wfdc3 Pltp 1700025C18Rik Sulf2 Gm11476 Ptpn1 Mocs3
Dpm1 ENSMUSG00000093752 Rtf2 LOC118568483 Ppp4r1l-ps Stx16 Osbpl2 Rps21 Mir3091 Ogfr Lime1 Tcea2 Gm17806 Gm38335 Fabp9 Gm37389 Gm5150 Mtfr1 ENSMUSG00000082766 Tnik Mecom Sec62 ENSMUSG00000097786 Skil ENSMUSG00000098254
Atp11b Bbs7 Il21 Gm43822 ENSMUSG00000094007 ENSMUSG00000105359 Gm42920 Gm37199 Gm38357 Mgst2 Maml3 Gm37526 Siah2 4930593A02Rik Gpr171 Dhx36 Pdcd10 Rapgef2 6430573P05Rik Etfdh 4930579G24Rik Gm26984 Tmem144 Mrpl24 Nes
Cct3 Tsacc Glmp Sema4a Ubqln4 Lamtor2 Khdc4 Zbtb7b Adar Tpm3 Crtc2 Pi4kb Gm22301 Tnfaip8l2 Cdc42se1 Mllt11 Gm43436 Gm22027 H3c14 Bcl9 Chd1l Gm43075 Fmo5 Tent5c ENSMUSG00000087759
ENSMUSG00000083546 Gm43135 Slc22a15 Sike1 Dennd2c Ppm1j 4930564D02Rik Gm43328 I830077J02Rik Wdr77 Chil3 Cd53 Eps8l3 Gstm6 Gm12502 Sypl2 ENSMUSG00000105961 Tmem167b Taf13 Stxbp3 Fndc7 Eeig2 Extl2 Slc30a7 Rtca
Tlcd4 Gm4610 Usp53 Gm43285 Myoz2 Ap1ar Gm43653 Gar1 Gm9396 Gm42449 Papss1 Mttp Gtf2b Mcoln2 Ssx2ip Gng5 ENSMUSG00000105797 ENSMUSG00000084343 Lrrc40 Gm43362 ENSMUSG00000055216 Gm24337 Gm11797 Nsmaf Gm37355
Mdn1 ENSMUSG00000081592 Ankrd6 Rragd Ube2j1 4933421O10Rik Pnrc1 Rngtt Gm11934 Zfp292 Gm12366 Tzmp1 Topors Dnaja1 Mir207 Smu1 Gm24837 Gm26084 Vcp Glipr2 Zcchc7 Exosc3 Tdrd7 Coro2a Gm12434
Rnf20 Elp1 Abitram Mir3095 Gm12593 Rgs3 Tnfsf8 Psip1 Rps6 Mir31 Cyp2j6 Jak1 Gm12801 Cimap2 Acot11 Tmem59 Cc2d1b Gm12743 Rab3b 8030443G20Rik Gm24045 Lrrc41 Uqcrh ENSMUSG00000028700 Ccdc17
C530005A16Rik Gm25137 ENSMUSG00000096280 Rnf220 Dmap1 Kdm4a Slc2a1 Zfp69 Rlf Ppt1 Trit1 Pabpc4 Gm12926 Akirin1 Inpp5b Gm12946 Mnmip1 Adprs AU040320 Ncdn Zmym1 Zmym6 Tlr12 Iqcc Txlna
Pef1 ENSMUSG00000083368 Ythdf2 Ppp1r8 Tmem222 Arid1a Cep85 Nipal3 Pithd1 Gm24362 Zfp46 Luzp1 Usp48 Ubr4 Gm13031 Dnajc16 Ctrc Fhad1 Gm13062 Dhrs3 Miip Fv1 Clcn6 Gm13206 Srm
Masp2 Ube4b Gm24381 H6pd ENSMUSG00000082140 Nol9 Tas1r1 Tmem278 9430015G10Rik Pex1 Rbm48 Cd36 Psmc2 Dnajc2 5031425E22Rik ENSMUSG00000095205 Snhg26 Nup42 1700022A21Rik Nub1 Xrcc2 Ube3c Mapre3 ENSMUSG00000106229 Zfp513
Gm43809 Gm10463 Gm50482 Tmem129 Tacc3 Nelfa Rnf4 Mir7036b Gm42867 Slc75a1 Sh3tc1 Grpel1 2210406O10Rik Bloc1s4 Gm43701 Gm43456 Gm42551 Lcorl ENSMUSG00000105459 ENSMUSG00000029089 Sepsecs Arap2 Klf3 ENSMUSG00000097640 ENSMUSG00000106205
ENSMUSG00000118495 Tlr1 Gm43769 Gm43772 Limch1 Slc30a9 Atp8a1 Gm5108 Nipal1 Gm42733 Gm42732 Gm42803 Kdr ENSMUSG00000106783 Rest Cxcl1 Areg Btc Odaph Gm6450 Sowahb Anxa3 Gm43147 ENSMUSG00000089809 Abraxas1
Gm43514 Arhgap24 Ptpn13 1700016H13Rik Gbp10 ENSMUSG00000106438 Lrrc8c Atp5me ENSMUSG00000118523 Idua ENSMUSG00000106028 Crlf2 A430073D23Rik Gm15446 Gm35315 Ankle2 ENSMUSG00000104970 Ddx51 Noc4l Gm9936 Rnf10 Suds3 Gm30657 ENSMUSG00000082365 ENSMUSG00000086847
Rbm19 Dtx1 Acad10 Brap Ppp1cc Ift81 Rnf34 Kdm2b Mlxip Gusb Kctd7 Clip2 Bud23 Dnajc30 ENSMUSG00000080473 Ssc4d Gm38082 Fis1 Serpine1 Muc17 Lfng Card11 Ap5z1 Actb Cyth3
Eif2ak1 Lmtk2 Lnx2 Polr1d Ubl3 ENSMUSG00000106733 2210417A02Rik 8430423G03Rik Gm15411 Hmgb1 Hsph1 B3glct Gm43598 Rfc3 Vps50 4930528H21Rik Slc25a13 Sem1 Gm43961 Glcci1 Tmem168 Cav1 ENSMUSG00000098767 Atp6v1f Smkr-ps
ENSMUSG00000087846 Zc3hc1 Klhdc10 Mir29a Gm42895 Lrguk Slc35b4 Agbl3 ENSMUSG00000080242 Kdm7a Gm49041 Ssbp1 Trbv19 Trbd1 Tas2r144 Zfp212 Gimap6 Gm28053 Gimap5 Malsu1 Snx10 ENSMUSG00000085412 ENSMUSG00000098538 ENSMUSG00000081872 Gm15573
Cpvl Nod1 Ppm1k Pyurf Smarcad1 ENSMUSG00000108100 Gm25436 Igkv14-111 Igkv10-96 Igkj5 Eif2ak3 Rnf103 0610030E20Rik Rnf181 Mat2a Particl Dok1 Stambp ENSMUSG00000040078 Mxd1 Aak1 2610306M01Rik AY512915 Tmf1 Lmod3
Mitf Gm44116 ENSMUSG00000107458 Arl8b Creld1 Gm43912 Atp2b2 Pparg Zfp9 ENSMUSG00000118520 Rad52 ENSMUSG00000097831 Gm20692 Klrg1 Clec4a3 Clec4a2 Cd4 Chd4 Mir7045 Tapbpl Akap3 9330179D12Rik Ccnd2 Rhno1 Gm44371
Fkbp4 Gm10069 Klrb1c Gm6590 ENSMUSG00000098115 ENSMUSG00000108065 ENSMUSG00000108263 4933406J09Rik ENSMUSG00000108196 Gm19434 Wbp11 Plekha5 Sult6b2 St8sia1 ENSMUSG00000087277 Med21 Gm20553 Pira12 ENSMUSG00000108712 Zfp628 Gm20715 Trim28 Tmem160 Ppp5c Six5
Bcl3 Ceacam19 Gm53033 Zfp574 Cyp2s1 Gm46015 Gm44641 Sptbn4 Blvrb Zfp60 Zfp974 Gm26891 Fbl ENSMUSG00000109015 Rps16 ENSMUSG00000077711 Nccrp1 Spred3 Catsperg1 Gm44872 Zfp146 Gm5113 1700020L13Rik Wdr62 Cox6b1
Haus5 Gm21982 Cd22 Gm44662 Gpi1 Gm45078 Zfp715 Zfp719 Josd2 Rps11 Rpl13a Gys1 Ruvbl2 Ftl1 ENSMUSG00000110350 Nucb1 Gm45737 ENSMUSG00000108950 Herc2 Gm34121 Gm44937 Mir6416 Selenos Gm45081 Gm44752
Gm44668 Lrrc28 Igf1r ENSMUSG00000086628 Arrdc4 Mctp2 ENSMUSG00000069196 ENSMUSG00000087896 AU020206 Pex11a Wdr93 Sec11a ENSMUSG00000030636 Gm44991 Tlnrd1 Ankrd42 Gm37008 Myo7a Gm18959 ENSMUSG00000099137 Mir3102 Gm20476 Gm45344 Gm45380 Anapc15
Il18bp Or52f1-ps1 Trim6 Trim12c Cavin3 Gm45667 Arfip2 ENSMUSG00000089847 Gm45799 Gm22504 Mrpl17 Dennd5a Gm45515 B430319F04Rik Lyve1 Ctr9 Zbed5-ps Copb1 4933406I18Rik Gm45017 Snord14a Rps13 Gm44777 ENSMUSG00000084492 Gm45155
Gm23229 Gm44550 Thumpd1 Palb2 Arhgap17 Lcmt1 Kdm8 Il21r Xpo6 Mir7058 Sh2b1 Mylpf Tbc1d10b Ctf2 Fbxl19 Zfp668 Pycard Gm45205 Gm22809 Mcmbp Eef1akmt2 Mki67 Ppp2r2d Mapk1ip1 Spef1l
ENSMUSG00000110169 Urah Irf7 Tmem80 Rplp2 Chid1 Ctsd ENSMUSG00000099240 ENSMUSG00000073778 Pex11g Gm45042 9530052E02Rik ENSMUSG00000084783 F10 ENSMUSG00000098322 Mcph1 6820431F20Rik Golga7 Nsd3 Fnta Rab11fip1 Mak16 LOC139432820 Tex15 Gm9951
Gm45566 5430403N17Rik Slc7a2 B430010I23Rik Asah1 Cfap97 Gm45360 Galnt7 ENSMUSG00000110419 Nek1 Msmo1 Lpar2 Uba52 Gdf15 Pde4c Rpl18a Ankle1 Abhd8 Mvb12a Nwd1 Gm45820 Hmox1 Prmt9 Gm8079 Smarca5
Gm5354 Scoc Prkaca Yju2b ENSMUSG00000003812 Rtbdn Fbxw9 A230103J11Rik Man2b1 Or7c19 Dnaja2 Gm27168 Gm45504 Chd9 Aktip ENSMUSG00000109669 Ciao2b Fbxl8 Tmem208 Fbxl9 Atp6v0d1 ENSMUSG00000104168 Cenpt Sntb2 Aars1
Exosc6 Gm20694 Gm45747 6430548M08Rik Map1lc3b Klhdc4 ENSMUSG00000077421 Banp Gm27011 Arv1 Fam89a Disc1 Ntpcr Gm45805 Nrp1 Mir1903 Gm11168 Gm10715 Msantd4 Mmp27 Mmp7 Tmem123 Ccdc82 Gm47535 Endod1
Fut4 Mre11a Ankrd49 Cep295 Zfp266 Olfm2 Icam1 Raver1 ENSMUSG00000086016 ENSMUSG00000111497 Mir199a-1 Matcap2 Gm25861 Vps26b Ncapd3 Prdm10 Gm27163 Gm27240 ENSMUSG00000053889 ENSMUSG00000110774 Slc37a2 Gm48081 Msantd2 Tbrg1 Or8g37
Gm48710 ENSMUSG00000110981 ENSMUSG00000086360 Sc5d D630033O11Rik Rps25 Trappc4 Cenatac Gm47204 Bcl9l Cxcr5 Gm47230 Cd3g Mpzl2 Gm47596 Cep164 A830035O19Rik Zpr1 Plet1 Sdhd Timm8b Zc3h12c Exph5 Gm48292 Pstpip1
Snx33 Gm18996 Ulk3 Sema7a Stoml1 ENSMUSG00000103486 Celf6 ENSMUSG00000111147 4933433G08Rik I730028E13Rik ENSMUSG00000094201 Aagab Iqch Gm48855 Dennd4a Ints14 Spg21 Zfp609 Ciao2a Lactb Gm22145 Gm18587 Sltm Adam10 Mapk6
4933433G15Rik Lrrc1 ENSMUSG00000099094 Fbxo9 ENSMUSG00000065037 C920006O11Rik ENSMUSG00000087052 ENSMUSG00000091147 Cox7a2 Gm37307 Gm39388 Gm48832 Gm22830 Nt5e Bcl2a1a Gm26423 Mthfs Gm47410 Morf4l1 Tbc1d2b ENSMUSG00000065346 Xrn1 ENSMUSG00000097777 Gk5 Atp1b3
Copb2 ENSMUSG00000051074 Ppp2r3a Uba5 Acad11 ENSMUSG00000100346 Twf2 Poc1a Rad54l2 Nprl2 Cyb561d2 Rnf123 Usp19 Slc25a20 Ip6k2 Mir6236 Scap Gm42470 Tmie Fam240a Gm10030 Gm43814 Ubp1 4930520O04Rik Cnot10
Oxsr1 Gm47126 Gm47136 Tmem42 Gm9856 Gm49323 Exosc7 Zdhhc3 Lztfl1 Mir500 Gpkow Tbc1d25 Gm14493 Zfp182 Zfp300 Il13ra1 Stag2 Rap2c AW822252 Snord61 Idh3g Ssr4 Rpl10 Fam90a1b Apoo
Mir223 Snx12 Taf1 Ogt Cxcr3 ENSMUSG00000081004 ENSMUSG00000099287 ENSMUSG00000082939 Gm14882 Srpx2 Cenpi Morf4l2 Sat1 Rbbp7 Bmx Pir Asmt Rgs20 ENSMUSG00000097797 Tcf24 Tram1 Rdh10 Gm7568 Eloc D030040B21Rik
Khdc1a Khdc1c Prim2 1700001G17Rik Gm38173 Rab23 Gm38157 Lman2l Tmem131 Unc50 Coa5 Il1r2 Gm17970 Il18r1 Slc9a2 Slc67a2 Tex30 Bivm Gm3489 9330175M20Rik Nabp1 Gm23460 Gm28178 Inpp1 Gm16107
Akap19 Gm37370 Ankrd44 ENSMUSG00000061863 Mars2 Gm8292 1700066M21Rik 4930558J18Rik Aox4 Aox2 Bzw1 Ppil3 Nif3l1 Orc2 Gm15834 Flacc1 ENSMUSG00000099719 Tmem237 ENSMUSG00000097573 Gm29596 Bmpr2 Nbeal1 ENSMUSG00000103822 Abi2 ENSMUSG00000082160
Icos Gm24942 Ino80d Ino80dos Platr12 Gm13754 Klf7 Creb1 Pikfyve Gm28497 Gm28580 Catip Ctdsp1 Dnpep Serpine2 ENSMUSG00000101483 Gm37645 Rhbdd1 ENSMUSG00000093782 ENSMUSG00000113973 Gm37914 Inpp5d Ugt1a10 Gm15370 Arl4c
Gm36970 Per2 Cops9 Pask Ppp1r7 St8sia4 Bcl2 Gm28189 Tsn Gm26080 Mir6346 Gm29454 Ralb Ptpn4 Steap3 ENSMUSG00000101386 Ccdc93 Acmsd Dars1 Gm38330 Gm29427 ENSMUSG00000089256 Rab29 Gm29105 Cdk18
Gm29629 Rbbp5 6030442K20Rik ENSMUSG00000116158 Zbed6 Zc3h11a Lax1 Optc Ptpn7 Arl8a Gm4204 Gm28277 Gm26781 Camsap2 Ddx59 9230116N13Rik ENSMUSG00000104509 Gm28556 Gm5833 Gm18553 Cdc73 Glrx2 Gm7266 Ivns1abp ENSMUSG00000100954
ENSMUSG00000103238 ENSMUSG00000100357 Colgalt2 Gm46246 Dhx9 Rgsl1 Gm9530 ENSMUSG00000077419 Tor1aip1 Tor1aip2 Tdrd5 ENSMUSG00000103705 Soat1 Ralgps2 ENSMUSG00000101905 Cryzl2 Sec16b 4930523C07Rik ENSMUSG00000104111 Tnn Mrps14 Cacybp 4933417C20Rik Mir199a-2 Dnm3os
ENSMUSG00000066752 ENSMUSG00000092188 Selp Gm16587 F5 Slc19a2 Gm38325 Gm37559 ENSMUSG00000105249 ENSMUSG00000088618 ENSMUSG00000091393 Tada1 Nuf2 Pcp4l1 Tomm40l Ppox ENSMUSG00000103983 Usf1 Dusp23 Or10j3b Ifi202b Exo1 ENSMUSG00000084749 Cep170 Gm37519
Gm38300 ENSMUSG00000102922 Smyd3 ENSMUSG00000096474 Parp1 Lin9 Ephx1 Gm16547 Gm37069 Mia3 Gm38332 4930488B22Rik ENSMUSG00000088562 Gm38268 Gm37491 Gpatch2 ENSMUSG00000104394 Angel2 Lpgat1 Nek2 Gm38037 Slc30a1 ENSMUSG00000097416 Gm10516 Gm37055
Hhat Ipcef1 Ppil4 Ginm1 Mir5104 Ust Gm26674 Sash1 Gm48727 Stxbp5 ENSMUSG00000112146 Plagl1 Adat2 Pex3 Gm24343 Gm48844 Gm37299 ENSMUSG00000091367 ENSMUSG00000111447 ENSMUSG00000090535 Gm26581 ENSMUSG00000097352 Raet1d Mir7663 Rps12
Gm23130 Taar4 Taar8b Gm40614 Gm15271 Enpp3 Tmem200a Gm47445 Gm26564 Tspyl4 Marcks Gm48486 Mfsd4b3-ps Slc60a2a Wasf1 Cdc40 ENSMUSG00000085666 ENSMUSG00000111293 Bend3 Gm47926 Gm47389 Gm47392 Hace1 Gm47917 Duxf2
Lims1 Gm23223 ENSMUSG00000091184 Anapc16 Ascc1 Slc29a3 Unc5b Sgpl1 Adamts14 Gm48074 Lrrc20 ENSMUSG00000112058 Ppa1 Hk1 Srgn Slc25a16 Gm32515 4930543I11Rik Mrln Fam13c Gm48023 Bicc1 Cisd1 Ipmk Ggt1
Ggt5 ENSMUSG00000055872 Gm867 Pcnt Slc19a1 Adarb1 Pttg1ip Ube2g2 Icosl ENSMUSG00000112652 2610008E11Rik Mier2 Apc2 Gm15124 Gm15123 ENSMUSG00000084658 Rexo1 Klf16 Mknk2 Mob3a Izumo4 Jsrp1 Gng7 Pias4 ENSMUSG00000085779
Nmrk2 Apba3 Mrpl54 ENSMUSG00000076228 Gna11 Gm10778 Tdg Gm47561 ENSMUSG00000090200 Slc41a2 Ckap4 Gm25657 Fhl4 Tmem263 Cry1 Gm38575 Gm15344 Hsp90b1 ENSMUSG00000092686 Utp20 Actr6 Slc25a3 Gm47081 Nedd1 Cfap54
Cdk17 Usp44 Fgd6 Vezt Gm49628 Mir7211 Gm48867 Gm48868 Gm29684 Mrpl42 Ube2n 4930459C07Rik ENSMUSG00000112354 Dcn ENSMUSG00000079183 Gm48085 Gm36283 Csrp2 ENSMUSG00000112246 Kcnc2 ENSMUSG00000089934 Gm49344 Gm48403 Gm26579 Cct2
Frs2 Cpsf6 Gm47958 ENSMUSG00000112029 Gm47480 Helb Gm37505 ENSMUSG00000093030 Tbc1d30 ENSMUSG00000111926 Xpot Gm36041 Gm48878 Sros1 Mon2 Shmt2 Gm48815 Apon Zc3h10 Ikzf4 Gdf11 Itga7 Or10p22 ENSMUSG00000087111 ENSMUSG00000081208
Sfi1 Gm12735 Gm11944 Pik3ip1 Gm12592 Limk2 Smtn Tbc1d10a Gm11956 Gm11961 Zmat5 Mrps24 Dbnl Pold2 Gck Nudcd3 A730071L15Rik ENSMUSG00000086839 Purb Gm11979 Fignl1 Etaa1 ENSMUSG00000086468 Gm37439 Gm22807
ENSMUSG00000082157 ENSMUSG00000085803 Gm12055 Commd1 Commd1b ENSMUSG00000085665 Xpo1 ENSMUSG00000084769 Ppp4r3b ENSMUSG00000086725 Rps27a Clhc1 Bod1 Cpeb4 Fgf18 ENSMUSG00000064577 Nudcd2 Hmmr Pwwp2a Gm12153 ENSMUSG00000082750 4930597A21Rik Ebf1 Gm37695 ENSMUSG00000083017
Garin3 Med7 Timd4 Flt4 Sqstm1 Mir6919 Grm6 Zfp354b Skp1 Tcf7 Slc22a5 ENSMUSG00000082380 ENSMUSG00000081098 Gm12223 Lyrm7 Gm2a Cnot8 Or2t45 Zfp39 ENSMUSG00000086063 Trim11 2310058D17Rik Snap47 Jmjd4 Flcn
ENSMUSG00000087249 ENSMUSG00000098502 4930412M03Rik Gid4 Atpaf2 Alkbh5 Gm12276 ENSMUSG00000085762 Tvp23b Mir6406 Slc25a35 Tmem107 Gm12306 Vamp2 Kcnab3os Cyb5d1 Naa38 Fxr2 Mir467f Tnfsf13 Slc35g3 Tmem95 Gps2 Gm21988 4930544D05Rik
Pfn1 ENSMUSG00000076232 ENSMUSG00000082983 C1qbp Nlrp1c-ps Ggt6 Mybbp1a Zzef1 Cyb5d2 P2rx5 Tax1bp3 Emc6 Pafah1b1 Srr Gm22733 Rtn4rl1 Mir22 Dbil5 Gemin4 Glod4 Mrm3 Timm22 Abr Gm22772 Coro6
Pipox Mir7653 ENSMUSG00000064540 ENSMUSG00000065676 Snord4a Slc13a2 Ift20 Tnfaip1 Gm17235 ENSMUSG00000084969 Suz12 Cct6b Zfp830 Slfn1 Slfn14 AA465934 Pex12 Mmp28 Heatr9 Ccl6 Aatf Lhx1 Ggnbp2 Appbp2 Appbp2os
Brip1os ENSMUSG00000088091 Mir21a Dhx40 Gm22387 ENSMUSG00000095969 ENSMUSG00000098943 ENSMUSG00000105025 ENSMUSG00000088184 ENSMUSG00000099291 ENSMUSG00000104856 ENSMUSG00000098641 ENSMUSG00000104896 ENSMUSG00000085972 Tspoap1 Gm11505 Srsf1 Gm11508 Cox11 Stxbp4 Mbtd1 B230206L02Rik Tob1 Abcc3 Lrrc59
Dlx4 Dlx4os Abi3 Gngt2 Hoxb4 Gm11532 Scrn2 Gm11573 Kpnb1 Cisd3 Pip4k2b Mir8102 Spmap1 Fbxo47 Gm11630 Cacnb1 Stac2 Gm11631 Zpbp2 Gm23451 Krtap4-25 Gm52966 Krt13 Krt15 ENSMUSG00000086163
Hspb9 Psmc3ip Retreg3 Tubg1 Cntd1 Psme3 Aarsd1 Tmem106a ENSMUSG00000065820 Rdm1 ENSMUSG00000065944 Arl4d Dhx8 Dusp3 Cfap97d1 Arhgap27os3 Arf2 Tlk2 Smarcd2 Gm22711 ENSMUSG00000105884 ENSMUSG00000085245 Pitpnc1 Helz ENSMUSG00000059706
Gm11656 Arsg Slc16a6 Wipi1 Abca5 ENSMUSG00000085324 Sox9 ENSMUSG00000020624 Mtnap1 Vcf1 Gm11736 Dnai2 Gprc5c Cd300a Slc38a12 Fdxr Fads6 ENSMUSG00000085072 Tsen54 Caskin2 Foxj1 Prpsap1 Pgs1 Lgals3bp Sgsh
Slc26a11 Gm11766 Tepsin Ndufaf8 Mcrip1 Arhgdia ENSMUSG00000102881 Sirt7 Mir6936 Slc16a3 Sectm1b Tex19.1 Ogfod3 Hexd Asxl2 1110002L01Rik Cenpo Ptrhd1 Wdcp Pum2 Gm46323 Gm48774 Gm48791 Ddx1 Gm48558
Gm18114 Gm36372 Gm36495 Gm48291 Odc1 Gm22748 Gm49327 Cpsf3 ENSMUSG00000062352 Gm25821 Adam17 Gm49586 Gm47482 Cmpk2 Tmem18 Sh3yl1 Acp1 Gm25408 Gm25913 Pik3cg ENSMUSG00000079143 Gm18025 Crppa Hectd1 Nubpl
